Rare Diseases GeneRIF Gene Lists
Organism: Homo sapiens
Source: Enrichr
Each entry lists genes associated with a disease.

NR5A1, WT1, G6PC3, SRY, RXFP2, INSL3 (Anorchia)
CRYGB, MIR181A1, MIR184, PAX6, CRYAB, SLC9D1, CRYAA (Anterior polar cataract 2)
DNAJB1, FOXE3, FOXC1, EFEMP2, CTNNB1, NR2E1, PITX3, PITX2 (Anterior segment mesenchymal dysgenesis)
IFIH1, NCR3, ACTA1, PLAAT4, HARS1, TARS1 (Antisynthetase syndrome)
POR, CYP26B1, GJA1, B3GAT3, CYP1A2, CYP3A4, FGFRL1, FGFR2 (Antley Bixler syndrome)
HSD11B2, AVPR2, NR3C2, INS, HSD11B1, AQP2 (Apparent mineralocorticoid excess)
ITGA4, MIR155, PLP1, CD38, BACH1, MTOR, TP53, MIR146A (Arena syndrome)
CYP17A1, POR, ESR1, CYP19A1, GH1 (Aromatase deficiency)
NT5E, CD84, EFEMP2, SLC20A2, ABCC6, ENPP1 (Arterial calcification of infancy)
LMNA, SLC5A7, MYBPC3, TRPV4, TTN (Arthrogryposis due to muscular dystrophy)
TUBB2B, PDHA1, GBE1, RAPSN, MYOD1, NEB, MUSK, KLHL40 (Arthrogryposis multiplex congenita pulmonary hypoplasia)
GLE1, TRPV4, UBA1, BICD2, DYNC1H1 (Arthrogryposis spinal muscular atrophy)
MIR93, ACTB, CAPZB, ACTG1, NF1, PTEN, SHBG (Atkin syndrome)
KMT2D, TBX20, PTPN11, ACTC1, TBX5, MIR139 (Atrial septal defect ostium secundum)
MYH1, APC, AXIN2, MT-CO2, MSH2, MUTYH, FOXO1 (Attenuated FAP)
LGI1, CHRNA7, APOE, VSX1, DRD4, AFF2, POU3F4, DCDC2 (Auditory perceptual disorder)
LGI1, RELN, KCND2, ADAM23, ADAM22 (Autosomal dominant partial epilepsy with auditory features)
AICDA, STAT3, DOCK8, PGM3, IRAK4, TYK2, STK4 (Autosomal recessive hyper IgE syndrome)
IL1B, SMARCB1, HGS, NF2, CD44 (BANF acoustic neurinoma)
ACVR1, TWNK, CASQ1, BICD2, MYH7 (Benign autosomal dominant myopathy)
KIT, MYB, KRT15, NES, SOX10 (Benign eccrine spiradenoma)
GALT, ACADM, FXYD2, PAH, HNF1B, PCBD1 (Benign hyperphenylalaninemia)
CDC50A, PRKCZ, ABCB11, SLC10A2, ATP8B1, NR1H4, PLD2 (Benign recurrent intrahepatic cholestasis 1)
CDC50A, PRKCZ, ABCB11, SLC10A2, ATP8B1, NR1H4, PLD2 (Benign recurrent intrahepatic cholestasis 2)
PRDX3, PRPH2, HTRA1, RPE65, IMPG1, IMPG2, BEST1, BEST2 (Best vitelliform macular dystrophy)
CHIT1, CTSA, GALC, GLB1, ABCA1, NEU1 (Beta-galactosidase-1 deficiency)
RASSF1, XRCC6, MIR99A, STAT3, PAX7, PAX3, FGFR3, FOXO1 (Bladder cancer childhood)
IL1B, NOD1, NOD2, ERBIN, NFKB1, TLR4 (Blau syndrome)
TMC1, WT1, WHRN, CHEK2, ITGAM (Book syndrome)
VCPIP1, SNAP25, SYT2, SV2C, CDH1, VAMP2 (Botulism)
CDKN2A, CCND1, TERT, CCNE1, PPARG, MCM5, PTGS2 (Bowenoid papulosis)
PTHLH, SHH, IHH, GDF5, BMPR1B (Brachydactyly type A1)
NOG, FLNB, TRPS1, GDF5, ROR2 (Brachydactyly type B)
PRDM5, COL5A1, COL8A2, CHST14, SLC39A13, ZNF469 (Brittle cornea syndrome)
ABCB4, SLC52A3, MYL4, SLC52A1, GNAS, UBQLN1, SLC52A2 (Brown-Vialetto-Van laere syndrome)
MECP2, MTRR, CBS, MTHFR, PTPN11, MTR, SCARF2, CTSC (Brunoni syndrome)
TLR2, CLEC7A, SLC11A1, SEC61A1, HBB, WASL, TLR4 (Buruli ulcer)
TNFRSF11A, WNT5A, TNFSF11, AMBN, PTCH1, TNFRSF11B, MMP20, TP53 (Calcifying Epithelial Odontogenic Tumor)
LMNA, GJA1, LAMP2, SCN5A, TNNI3K (Cardiomyopathy dilated with conduction defect type 1)
RAB23, ZC4H2, P4HB, SEC24D, MEGF8, GLI3 (Carpenter syndrome)
